RP2 (Homo sapiens): relations recorded in curated interaction databases

RP2 interacts with ABCE1 (BioGRID) [PMID 25659154]; AHCY (IntAct) [PMID 28877994]; AHSP (BioGRID) [PMID 33961781]; ANKRD13A (BioGRID) [PMID 33961781]; ARF6 (BioGRID) [PMID 34079125]; ARL3 (IntAct/BioGRID/HPRD) [PMID 11847227, 16472755, 18588884]; BAG6 (BioGRID) [PMID 35569519]; BPHL (BioGRID) [PMID 33961781]; CBFB (BioGRID) [PMID 33961781]; CCDC8 (BioGRID) [PMID 24711643]; CFTR (IntAct) [PMID 29924966, 36012204]; COG7 (BioGRID) [PMID 26186194]; COG8 (IntAct/BioGRID) [PMID 28514442, 33961781]; CSE1L (BioGRID) [PMID 26186194, 33961781]; CSNK1D (IntAct/BioGRID) [PMID 26186194, 28514442, 33961781]; CSNK1E (IntAct/BioGRID) [PMID 26186194, 28514442, 33961781]; CSTF2 (BioGRID) [PMID 26186194]; CTTN (IntAct) [PMID 28877994]; CTU1 (IntAct/BioGRID) [PMID 26186194, 28514442]; DMXL2 (IntAct/BioGRID) [PMID 26186194, 28514442, 33961781]; ECPAS (IntAct/BioGRID) [PMID 26186194, 28514442]; FLACC1 (BioGRID) [PMID 33961781]; FTH1 (BioGRID) [PMID 33961781]; GABRE (BioGRID) [PMID 33961781]; GLMN (IntAct/BioGRID) [PMID 26186194, 28514442, 33961781].
RP2 interacts with GSKIP (BioGRID) [PMID 33961781]; GTF2A2 (BioGRID) [PMID 33961781]; GTF2E2 (BioGRID) [PMID 33961781]; HASPIN (IntAct/BioGRID) [PMID 32707033]; HDAC6 (BioGRID) [PMID 35676659]; HK1 (BioGRID) [PMID 31536960]; HRAS (IntAct/BioGRID) [PMID 30194290, 30639242]; HUWE1 (BioGRID) [PMID 35569519]; INTS3 (BioGRID) [PMID 26186194]; IPO7 (BioGRID) [PMID 26186194]; KCNK3 (IntAct) [PMID 36012204]; KNTC1 (BioGRID) [PMID 26186194]; KRAS (IntAct/BioGRID) [PMID 30194290, 30639242, 34079125]; LIPT1 (BioGRID) [PMID 33961781]; MCM7 (BioGRID) [PMID 33961781]; MCRIP2 (BioGRID) [PMID 33961781]; MTARC2 (IntAct/BioGRID) [PMID 26186194, 28514442, 33961781]; MTOR (IntAct/BioGRID) [PMID 26186194, 28514442, 33961781]; MYC (BioGRID) [PMID 35013218]; NAPA (IntAct) [PMID 28877994]; NAPG (IntAct) [PMID 28877994]; NCAPH (BioGRID) [PMID 26186194]; NFATC3 (BioGRID) [PMID 35831314]; NFE2L2 (IntAct) [PMID 34591642]; NMRAL1 (BioGRID) [PMID 31796584].
RP2 interacts with NMT1 (BioGRID) [PMID 26186194, 33961781]; NMT2 (BioGRID) [PMID 33961781]; NRAS (IntAct/BioGRID) [PMID 30194290, 30639242]; NUPR1 (BioGRID) [PMID 32780723]; OGDHL (BioGRID) [PMID 33961781]; OSTF1 (IntAct/BioGRID) [PMID 26186194, 28514442, 32296183, 33961781]; OTUD3 (BioGRID) [PMID 33961781]; PCDH10 (BioGRID) [PMID 33961781]; PDS5A (IntAct/BioGRID) [PMID 26186194, 28514442, 33961781]; PHGDH (IntAct) [PMID 28877994]; PLEKHA7 (IntAct) [PMID 28877994]; PM20D2 (IntAct/BioGRID) [PMID 32296183]; PMAIP1 (BioGRID) [PMID 32913203]; PRAF2 (IntAct/BioGRID) [PMID 26186194, 28514442]; PRORP (BioGRID) [PMID 26186194]; QSOX1 (IntAct/BioGRID) [PMID 26186194, 28514442, 33961781]; RAB2A (BioGRID) [PMID 34079125]; RAMAC (BioGRID) [PMID 33961781]; RHOB (BioGRID) [PMID 34079125]; RPN1 (IntAct) [PMID 28877994]; RPRD1B (IntAct) [PMID 28877994]; RPSA (IntAct) [PMID 28877994]; RRBP1 (IntAct) [PMID 28877994]; RSPRY1 (IntAct) [PMID 28877994]; RYBP (IntAct) [PMID 34316702].
RP2 interacts with SAFB (IntAct) [PMID 28877994]; SDC4 (IntAct) [PMID 28877994]; SEC13 (IntAct) [PMID 28877994]; SEC23A (IntAct) [PMID 28877994]; SEC23B (IntAct) [PMID 28877994]; SEC24C (IntAct) [PMID 28877994]; SEH1L (IntAct) [PMID 28877994]; SEMA7A (IntAct) [PMID 28877994]; SEPHS1 (IntAct) [PMID 28877994]; SEPTIN2 (IntAct) [PMID 28877994]; SEPTIN7 (IntAct) [PMID 28877994]; SERPINH1 (IntAct) [PMID 28877994]; SET (IntAct) [PMID 28877994]; SETD1A (IntAct) [PMID 28877994]; SF1 (IntAct) [PMID 28877994]; SFPQ (IntAct) [PMID 28877994]; SGF29 (IntAct) [PMID 28877994]; SGTA (IntAct) [PMID 28877994]; SH3GL1 (IntAct) [PMID 28877994]; SH3KBP1 (IntAct) [PMID 28877994]; SHKBP1 (IntAct) [PMID 28877994]; SIPA1L3 (IntAct) [PMID 28877994]; SLBP (IntAct) [PMID 28877994]; SLC25A41 (BioGRID) [PMID 26186194]; SLC35C1 (BioGRID) [PMID 33961781].
RP2 interacts with SLC44A2 (IntAct/BioGRID) [PMID 26186194, 28514442, 33961781]; SMN1 (IntAct) [PMID 28877994]; SMN2 (IntAct) [PMID 28877994]; SMTN (IntAct) [PMID 28877994]; SNAPC1 (BioGRID) [PMID 33961781]; SNRNP70 (IntAct) [PMID 28877994]; SNW1 (IntAct) [PMID 28877994]; SNX9 (IntAct) [PMID 28877994]; SORBS1 (IntAct) [PMID 28877994]; SORBS2 (IntAct) [PMID 28877994]; SPINT1 (IntAct) [PMID 28877994]; SPTAN1 (IntAct) [PMID 28877994]; SPTBN1 (IntAct) [PMID 28877994]; SQSTM1 (IntAct) [PMID 28877994]; SRC (IntAct) [PMID 28877994]; SRRM2 (IntAct) [PMID 28877994]; SRRT (IntAct) [PMID 28877994]; SSR1 (IntAct) [PMID 28877994]; STAT3 (IntAct/BioGRID) [PMID 26186194, 28514442, 33961781]; STOML2 (IntAct) [PMID 28877994]; STON2 (IntAct) [PMID 28877994]; STX8 (BioGRID) [PMID 33961781]; SYMPK (IntAct/BioGRID) [PMID 26186194, 28514442, 33961781]; TARBP1 (BioGRID) [PMID 26186194]; TBL3 (BioGRID) [PMID 26186194].
RP2 interacts with TEX29 (BioGRID) [PMID 33961781]; TFCP2 (BioGRID) [PMID 31501420]; TKFC (IntAct/BioGRID) [PMID 26186194, 28514442, 33961781]; TMEM53 (BioGRID) [PMID 33961781]; TNPO1 (BioGRID) [PMID 33961781]; TNPO2 (IntAct/BioGRID) [PMID 26186194, 28514442, 33961781]; TNPO3 (IntAct/BioGRID) [PMID 26186194, 28514442, 33961781]; TRIM67 (BioGRID) [PMID 36215168]; TRIP12 (IntAct/BioGRID) [PMID 26186194, 28514442, 33961781]; TSC2 (IntAct/BioGRID) [PMID 26186194, 28514442, 33961781]; TUSC3 (BioGRID) [PMID 33961781]; TXNRD1 (IntAct/BioGRID) [PMID 26186194, 28514442, 33961781]; UNC119 (IntAct) [PMID 18588884]; USP24 (IntAct/BioGRID) [PMID 26186194, 28514442, 33961781]; WDR36 (BioGRID) [PMID 33961781]; WDR83 (IntAct/BioGRID) [PMID 27173435]; XPO4 (IntAct/BioGRID) [PMID 26186194, 28514442, 33961781]; XPO7 (IntAct/BioGRID) [PMID 26186194, 28514442, 33961781]; YAP1 (BioGRID) [PMID 31501420]; YES1 (BioGRID) [PMID 33961781]; ZBTB18 (IntAct) [PMID 35800763]; ZDHHC23 (BioGRID) [PMID 33961781].